Cobalamin (Cbl, vitamin B12) transport and metabolism
Homo sapiens, Harmonizome dataset Reactome Pathways 2024

Link: https://reactome.org/PathwayBrowser/#/R-HSA-196741
Set type: pathway
Association: protein-pathway associations from curated pathways
Measurement: association by literature curation

Genes (22):
- CD320 (CD320 molecule)
- PRSS1 (serine protease 1)
- MMUT (methylmalonyl-CoA mutase)
- CTRB1 (chymotrypsinogen B1)
- LRP2 (LDL receptor related protein 2)
- MTR (5-methyltetrahydrofolate-homocysteine methyltransferase)
- ABCD4 (ATP binding cassette subfamily D member 4)
- TCN2 (transcobalamin 2)
- CUBN (cubilin)
- MMAA (metabolism of cobalamin associated A)
- AMN (amnion associated transmembrane protein)
- MMAB (metabolism of cobalamin associated B)
- LDLRAP1 (low density lipoprotein receptor adaptor protein 1)
- TCN1 (transcobalamin 1)
- MMACHC (metabolism of cobalamin associated C)
- CTRB2 (chymotrypsinogen B2)
- CBLIF (cobalamin binding intrinsic factor)
- ABCC1 (ATP binding cassette subfamily C member 1 (ABCC1 blood group))
- MMADHC (metabolism of cobalamin associated D)
- LMBRD1 (LMBR1 domain containing 1)
- PRSS3 (serine protease 3)
- MTRR (5-methyltetrahydrofolate-homocysteine methyltransferase reductase)
